# FLURIDONE

Organism: Homo sapiens
Source: DSigDB
Evidence: PubChem bioassay activity

Targets (2):
- AR (androgen receptor): Ratio Potency (uM) 30.8956 uM; Ratio Potency (uM) 37.9549 uM
- NR1I2 (nuclear receptor subfamily 1 group I member 2): Potency 22.3872 uM
